# positive regulation of potassium ion transmembrane transport

Organism: Escherichia coli K-12
Source: Gene Ontology annotations
Aspect: biological process
Evidence codes: IEA electronic annotation; IMP mutant phenotype

Any process that activates or increases the frequency, rate or extent of potassium ion transmembrane transport.

Genes annotated directly (2):
- kefF (regulator of KefC-mediated potassium transport and quinone oxidoreductase): involved in, IMP PMID:11053405; IEA
- kefG (glutathione-regulated potassium-efflux system ancillary protein KefG): acts upstream of or within, IMP PMID:11053405 | involved in, IEA

Identifier: GO:1901381
Synonyms: positive regulation of potassium ion membrane transport; up regulation of potassium ion transmembrane transport; up-regulation of potassium ion transmembrane transport; upregulation of potassium ion transmembrane transport
Parent terms: is a positive regulation of potassium ion transport; is a regulation of potassium ion transmembrane transport; is a positive regulation of cation transmembrane transport
Regulates: positively regulates potassium ion transmembrane transport
